# fibrillar collagen trimer

Organism: Homo sapiens
Source: Harmonizome dataset COMPARTMENTS Text-mining Protein Localization Evidence Scores
Set type: cellular component
Association: protein-cellular component associations from automated text-mining of biomedical literature
Measurement: association by text-mining

Any triple helical collagen trimer that forms fibrils. (Gene Ontology, GO_0005583)

Genes (458):
ACAN, BGLAP, FN1, MMP1, ALPL, ALPG, ALPP, SPP1, SOX9, TGFB1, DCN, MMP13, MMP2, COL2A1, COL1A1, RUNX2, TIMP1, IBSP, BGN, BMP2, SPARC, COMP, COL1A2, COL3A1, MMP9,
TNC, TGFB3, MMP3, DDR2, CCN2, VCAN, FGF2, VWF, FMOD, IVD, MMP8, MMP14, SP7, TIMP2, IGF1, BMP7, COL10A1, SMAD2, CD44, BMP1, SERPINH1, COL5A1, SEBOX, TNMD, COL11A1,
ACE, DDR1, ITGA2, LUM, TGFB2, DSPP, PTH, GP6, LOX, TNXA, TNXB, IL1B, TNFRSF11B, COL5A2, IHH, ALB, COL11A2, TIMP4, ADAMTS5, COL11A2P1, SMAD3, ELN, CRTAP, P3H1, TIMP3,
MATN1, PRDM5, BMP4, TNF, SOX6, PRG4, GDF6, CHAD, COL24A1, SMAD7, ITGB1, PDGFB, BMP6, CTSK, THY1, SERPINE1, GDF5, PCOLCE2, VEGFA, CTHRC1, TGFBR2, PTHLH, IL6, MIA, CD34,
SOX5, KERA, ADAMTS4, CD68, FGF1, TNFSF11, GDF7, PCOLCE, ITGA11, COL14A1, ITGA10, CDH1, MMP7, ADAMTS14, CD36, MMP16, FBN1, INS, TLL1, PTGS2, EDA, CCL2, MGP, F8, FOXF1,
PCNA, VCL, CPA5, GAPDH, PAX1, LOXL3, CD4, DLX5, ACTB, TGFBR1, ACP3, TSPO, NR3C2, AKT1, AGTR1, COL27A1, FGFR3, IL1A, ACTG1, JUN, CCN3, LRRC17, COL5A3, PPARG, NOG,
PLG, OPTC, ITGA5, DMP1, CXCL12, ZNF469, PPIB, MCAM, HBA1, POSTN, ITGA1, HBA2, NID1, IL17A, CALCR, HAPLN1, HABP2, CDH2, NANOG, HAS2, VCAM1, COL13A1, HHIPL2, ITGA2B, CDH11,
HIF1A, SDC2, SMAD4, SOST, FGF18, ADAMTS3, MUL1, S100A4, AGT, CMA1, FBXL20, FKBP10, SCX, ELANE, AMBN, MGAM, TC2N, TGM2, MRC2, OSM, ACE2, P3H2, F3, CRP, ANXA5,
PLAU, ICAM1, GPNMB, CHST5, NPPA, KNG1, FOS, PLOD2, VDR, HOXA11, COL6A3, RFX5, ITGAM, SMAD5, TERT, HPX, ACTA1, IFNA6, LPL, COL9A1, MMP10, CSN1S1, SRC, CASP3, IL10,
FBLN2, GOT2, NCF1, LGALS3, COL9A2, CHRD, CXCL8, SMAD6, GJA1, CCN1, EDN1, NPR2, LEP, RPS19, ADAMTS2, DPT, FRZB, RAC3, RAC1, SRY, C1QTNF1, DKK1, NOS3, FGF7, APOE,
TNNC1, GDF2, FOXP3, TRAM2, WNT5A, OPLAH, PLOD3, GPANK1, SELP, GLB1, GOT1, MAMDC4, REN, CXCR4, CHI3L1, IL13, HLA-C, KRT14, THBS1, NID2, IGF2, FGF4, POLR2H, IGFBP3, CD79A,
CYP2E1, PTH1R, MMP12, CTSB, CCN5, PRELP, ITGA4, BUD31, GREM1, FGF9, TF, CCN6, CSF2, MAPK3, IL4, RNASEH2A, RECK, FGF10, FABP4, ACVR1, MKX, MAPK8, SOX2, GPC3, F13A1,
MEPE, SOD2, ITIH2, ESR1, DECR1, B4GALT7, MATN3, PCBP3, IGFBP5, SHOX2, ILK, KRT10, WNT7A, MSX2, COL7A1, GSPT1, HLA-DRB4, FBLN1, DGKZ, CRYM, COL18A1, GDF11, ITGB4, LAMB2, ASTL,
PLCL1, DSG3, DSG1, BHLHE40, SOX4, TUBA1B, COL8A1, MATN2, COL17A1, CCNG2, WNT11, LAMC2, PCDH11Y, PCDH11X, MAFB, NFYA, OGN, SFTPD, KRT17, CP, LAMA3, TSPAN2, HOXA3, HOXB3, ALOX12,
LMX1B, SLC20A2, ANO1, CHRND, GDF10, SDC3, LHB, SLC7A4, CD200, CNTN1, H3C14, H3C13, H3C15, ZNF423, PTN, PGC, AKR1B1, COL12A1, CDC7, RCOR2, PRSS1, GPC1, HNRNPA2B1, MIR98, FCGR2B,
CHRM2, MSTN, PPARGC1A, ADGRG1, ALX1, LAMA1, CYP27B1, KRT4, KLKB1, SMARCD3, PTPN22, ENPEP, NPPC, CDC25C, TAC4, TSC22D3, ETS1, IGHA1, LAMC1, POU2AF1, CTNNA3, FBN2, DLK1, ZC3HC1, PTGS1,
GPR15, HAND2, ATG4C, ESRP1, GNRH2, IRF6, MUSTN1, MYOF, KDR, ANGPTL2, EMILIN1, CXCR3, MPHOSPH9, PTH2R, SIN3B, FLG, WNT1, FGF6, TNNI2, AMELX, FRK, SERPING1, MYH11, ERAS, AMELY,
TRPS1, CD9, IER3, PRG1, EFEMP1, NMUR1, CIITA, VIL1, NOTCH1, HEMGN, FURIN, HRH2, IVL, FBRS, B4GALT1, HRH4, SIX1, SAT1, IL1RN, TNFRSF1A, IFNB1, KRT5, GGT2P, TMTC1, CEMP1,
TWIST2, TIE1, C1QA, SOCS2, CD99, HBEGF, PAK2, SLC39A13
